Viral Gastroenteritis Due To Rotavirus
Homo sapiens, Harmonizome dataset DisGeNET Gene-Disease Associations

Link: https://www.disgenet.org/browser/0/1/0/C0343363
Set type: disease
Association: gene-disease associations curated from genetic association studies
Measurement: genetic association by data aggregation from genome-wide association and other genetic association studies

Genes (7):
FUT2, ABO, SLCO6A1, HPGDS, MARCHF6, GSTK1, PRSS57
